Organism: Homo sapiens
Source: Harmonizome dataset DisGeNET Gene-Disease Associations
Set type: disease
Association: gene-disease associations curated from genetic association studies
Measurement: genetic association by data aggregation from genome-wide association and other genetic association studies

Genes (10):
- DES (desmin)
- CALD1 (caldesmon 1)
- CD34 (CD34 molecule)
- ACVRL1 (activin A receptor like type 1)
- SLPI (secretory leukocyte peptidase inhibitor)
- ACTB (actin beta)
- CTNNB1 (catenin beta 1)
- VIM (vimentin)
- AMACR (alpha-methylacyl-CoA racemase)
- FOSL1 (FOS like 1, AP-1 transcription factor subunit)

Gene set: Desmoplastic Fibroma
Link: https://www.disgenet.org/browser/0/1/0/C0206645
